Organism: Homo sapiens
Source: GenCC gene-disease validity submissions

Genes (1):
- CERS3 (ceramide synthase 3): strong (autosomal recessive, Genomics England PanelApp); strong (autosomal recessive, Labcorp Genetics (formerly Invitae)) PMID:2681008 PMID:23549421; limited (autosomal recessive, G2P) PMID:23754960

Disease: autosomal recessive congenital ichthyosis 9
Identifier: MONDO:0014010
